# rna polymerase ii distal enhancer sequence-specific dna binding

Organism: Homo sapiens
Source: Harmonizome dataset GO Molecular Function Annotations 2015
Set type: molecular function

Interacting selectively and non-covalently with a RNA polymerase II (Pol II) distal enhancer. In mammalian cells, enhancers are distal sequences that increase the utilization of some promoters, and can function in either orientation and in any location (upstream or downstream) relative to the core promoter. (Gene Ontology, GO_0000980)

Genes (57):
- SMARCB1 (SWI/SNF related BAF chromatin remodeling complex subunit B1)
- MSC (musculin)
- SMARCE1 (SWI/SNF related BAF chromatin remodeling complex subunit E1)
- SMARCC1 (SWI/SNF related BAF chromatin remodeling complex subunit C1)
- ESRRB (estrogen related receptor beta)
- H2AZ1 (H2A.Z variant histone 1)
- FLI1 (Fli-1 proto-oncogene, ETS transcription factor)
- MTA2 (metastasis associated 1 family member 2)
- HDAC2 (histone deacetylase 2)
- TFAP2C (transcription factor AP-2 gamma)
- HOXB5 (homeobox B5)
- RUVBL2 (RuvB like AAA ATPase 2)
- SIX3 (SIX homeobox 3)
- NFE2L2 (NFE2 like bZIP transcription factor 2)
- SPI1 (Spi-1 proto-oncogene)
- CREB1 (cAMP responsive element binding protein 1)
- REL (REL proto-oncogene, NF-kB subunit)
- NFKB1 (nuclear factor kappa B subunit 1)
- CHD4 (chromodomain helicase DNA binding protein 4)
- NFE2L1 (NFE2 like bZIP transcription factor 1)
- RXRB (retinoid X receptor beta)
- HNRNPC (heterogeneous nuclear ribonucleoprotein C)
- PAX4 (paired box 4)
- MBD3 (methyl-CpG binding domain protein 3)
- SMARCC2 (SWI/SNF related BAF chromatin remodeling complex subunit C2)
- ATF2 (activating transcription factor 2)
- POU4F1 (POU class 4 homeobox 1)
- RBBP4 (RB binding protein 4, chromatin remodeling factor)
- ZBTB16 (zinc finger and BTB domain containing 16)
- HDAC1 (histone deacetylase 1)
- MEOX2 (mesenchyme homeobox 2)
- BACH2 (BACH transcriptional regulator 2)
- NFATC1 (nuclear factor of activated T cells 1)
- NR2F6 (nuclear receptor subfamily 2 group F member 6)
- SMARCA4 (SWI/SNF related BAF chromatin remodeling complex subunit ATPase 4)
- MIXL1 (Mix paired-like homeobox)
- BACH1 (BTB domain and CNC homolog 1)
- CDX2 (caudal type homeobox 2)
- CDX1 (caudal type homeobox 1)
- ARID3B (AT-rich interaction domain 3B)
- GZF1 (GDNF inducible zinc finger protein 1)
- NR1H4 (nuclear receptor subfamily 1 group H member 4)
- SOX10 (SRY-box transcription factor 10)
- GATA2 (GATA binding protein 2)
- ACTB (actin beta)
- GATAD2B (GATA zinc finger domain containing 2B)
- MBD2 (methyl-CpG binding domain protein 2)
- MEF2C (myocyte enhancer factor 2C)
- MED12 (mediator complex subunit 12)
- ACTL6A (actin like 6A)
- TFAP2A (transcription factor AP-2 alpha)
- SMARCD2 (SWI/SNF related BAF chromatin remodeling complex subunit D2)
- RELA (RELA proto-oncogene, NF-kB subunit)
- JUN (Jun proto-oncogene, AP-1 transcription factor subunit)
- TBXT (T-box transcription factor T)
- ARX (aristaless related homeobox)
- TAL1 (TAL bHLH transcription factor 1, erythroid differentiation factor)

Link: http://amigo.geneontology.org/amigo/term/GO:0000980
